Organism: Xenopus tropicalis
Source: Alliance of Genome Resources disease annotations
Evidence codes: IEA electronic annotation

Associated genes (1):
- slc4a11 (solute carrier family 4 member 11): implicated via orthology, IEA based on SLC4A11 (Hsa)

Disease: corneal dystrophy-perceptive deafness syndrome
A syndrome characterized by congenital corneal endothelial dystrophy and progressive, postlingual sensorineural hearing loss that has material basis in homozygous or compound heterozygous mutation in the SLC4A11 gene on chromosome 20p13.
Identifier: DOID:0111620
Synonyms: CDPD; CDPD1; congenital corneal dystrophy, progressive sensorineural deafness; Corneal Dystrophy and Perceptive Deafness; corneal dystrophy and sensorineural deafness; corneal dystrophy with progressive deafness
Parent terms: is a autosomal recessive disease; is a sensorineural hearing loss; is a syndrome; is a corneal dystrophy
